Gene list: Lovastatin
Species: Homo sapiens
Database: Enrichr library IDG Drug Targets 2022
Set type: protein targets of a drug or compound
Resource: https://drugcentral.org/

Genes (15):
ACHE ADORA1 AR BCHE HCAR2 HCAR3 HDAC1 HDAC2 HDAC6 HMGCR ITGAL NR1I2 SLC6A2 SLC6A3 TACR2
